Organism: Dictyostelium discoideum
Source: Gene Ontology annotations
Aspect: biological process
Evidence codes: IBA biological aspect of ancestor; IEA electronic annotation

Genes annotated directly (1):
- dus2l (tRNA-dihydrouridine synthase 2-like protein): involved in, IBA; IEA

Genes annotated directly: involved in, IEA (4):
- dus4l (tRNA-dihydrouridine synthase 4-like protein)
- dus1l (tRNA-dihydrouridine synthase 1-like protein)
- dus3l (CCCH-type zinc finger-containing protein)
- DDB_G0277081 (hypothetical protein)

GO term: tRNA dihydrouridine synthesis
The process whereby a uridine in a transfer RNA is converted to dihydrouridine.
Identifier: GO:0002943
Parent terms: is a tRNA modification
